microRNA set: negative regulation of DNA-templated transcription (GO:0045892)
Species: Gallus gallus
Database: miEAA, GO Annotations indirect mature

microRNAs (4):
gga-miR-23b-5p, gga-miR-21-5p, gga-miR-199-5p, gga-miR-365-3p
